microRNA set: 16973894
Species: Homo sapiens
Database: miEAA, miRBase Pubmed precursor

microRNAs (2):
hsa-mir-539, hsa-mir-802
